Gene set: Immature Conventional Dendritic cell - Blood
Species: Homo sapiens
Database: Enrichr library HuBMAP ASCTplusB augmented 2022
Set type: marker genes of a cell type
Resource: https://hubmapconsortium.github.io/ccf-asct-reporter/

Genes (103):
- TNFRSF13B (TNF receptor superfamily member 13B)
- GNG7 (G protein subunit gamma 7)
- AXL (AXL receptor tyrosine kinase)
- CD79B (CD79b molecule)
- IGHD (immunoglobulin heavy constant delta)
- SH2B2 (SH2B adaptor protein 2)
- DOK3 (docking protein 3)
- IGHV3-23 (immunoglobulin heavy variable 3-23)
- IGHV4-59 (immunoglobulin heavy variable 4-59)
- SCIMP (SLP adaptor and CSK interacting membrane protein)
- IGLV1-51 (immunoglobulin lambda variable 1-51)
- MS4A1 (membrane spanning 4-domains A1)
- WDFY4 (WDFY family member 4)
- NIBAN3 (niban apoptosis regulator 3)
- IGKC (immunoglobulin kappa constant)
- DTX1 (deltex E3 ubiquitin ligase 1)
- NCF1B (neutrophil cytosolic factor 1B (pseudogene))
- IGLV3-19 (immunoglobulin lambda variable 3-19)
- SLC7A7 (solute carrier family 7 member 7)
- C5AR1 (complement C5a receptor 1)
- DPEP2 (dipeptidase 2)
- IGHV5-51 (immunoglobulin heavy variable 5-51)
- NCF1C (neutrophil cytosolic factor 1C (pseudogene))
- IGHG2 (immunoglobulin heavy constant gamma 2 (G2m marker))
- IGHM (immunoglobulin heavy constant mu)
- LILRB1 (leukocyte immunoglobulin like receptor B1)
- SPI1 (Spi-1 proto-oncogene)
- IGHV3-15 (immunoglobulin heavy variable 3-15)
- NCF1 (neutrophil cytosolic factor 1)
- CLEC17A (C-type lectin domain containing 17A)
- FCRL2 (Fc receptor like 2)
- HVCN1 (hydrogen voltage gated channel 1)
- IGHV3-21 (immunoglobulin heavy variable 3-21)
- LILRA1 (leukocyte immunoglobulin like receptor A1)
- IGLV1-44 (immunoglobulin lambda variable 1-44)
- TCL1A (TCL1 family AKT coactivator A)
- SPIB (Spi-B transcription factor)
- SIGLEC10 (sialic acid binding Ig like lectin 10)
- IGLV3-1 (immunoglobulin lambda variable 3-1)
- HCK (HCK proto-oncogene, Src family tyrosine kinase)
- SIGLEC6 (sialic acid binding Ig like lectin 6)
- FCRL1 (Fc receptor like 1)
- PNOC (prepronociceptin)
- IGLC1 (immunoglobulin lambda constant 1)
- MS4A14 (membrane spanning 4-domains A14)
- IGKV4-1 (immunoglobulin kappa variable 4-1)
- VPREB3 (V-set pre-B cell surrogate light chain 3)
- ALOX5 (arachidonate 5-lipoxygenase)
- LRRC25 (leucine rich repeat containing 25)
- CBFA2T3 (CBFA2/RUNX1 partner transcriptional co-repressor 3)
- IGLC3 (immunoglobulin lambda constant 3 (Kern-Oz+ marker))
- FGD2 (FYVE, RhoGEF and PH domain containing 2)
- CD37 (CD37 molecule)
- IGKV3-15 (immunoglobulin kappa variable 3-15)
- IGKV3-20 (immunoglobulin kappa variable 3-20)
- IGLV1-47 (immunoglobulin lambda variable 1-47)
- CD22 (CD22 molecule)
- IGKV1-5 (immunoglobulin kappa variable 1-5)
- PLD4 (phospholipase D family member 4)
- ITGAX (integrin subunit alpha X)
- BLNK (B cell linker)
- FCER2 (Fc epsilon receptor II)
- NFAM1 (NFAT activating protein with ITAM motif 1)
- LILRB2 (leukocyte immunoglobulin like receptor B2)
- IGHV1-18 (immunoglobulin heavy variable 1-18)
- POU2AF1 (POU class 2 homeobox associating factor 1)
- PAX5 (paired box 5)
- SYK (spleen associated tyrosine kinase)
- CSF1R (colony stimulating factor 1 receptor)
- IGKV3-11 (immunoglobulin kappa variable 3-11)
- TLR10 (toll like receptor 10)
- IRF5 (interferon regulatory factor 5)
- HLA-DOB (major histocompatibility complex, class II, DO beta)
- LY86 (lymphocyte antigen 86)
- FCRLA (Fc receptor like A)
- IGHA1 (immunoglobulin heavy constant alpha 1)
- LCN10 (lipocalin 10)
- CIITA (class II major histocompatibility complex transactivator)
- IGLV1-40 (immunoglobulin lambda variable 1-40)
- TFEB (transcription factor EB)
- CPNE5 (copine 5)
- CD79A (CD79a molecule)
- BLK (BLK proto-oncogene, Src family tyrosine kinase)
- CD180 (CD180 molecule)
- IGHV3-7 (immunoglobulin heavy variable 3-7)
- HLA-DMB (major histocompatibility complex, class II, DM beta)
- TLR7 (toll like receptor 7)
- IGHG3 (immunoglobulin heavy constant gamma 3 (G3m marker))
- CD72 (CD72 molecule)
- MPEG1 (macrophage expressed 1)
- IGHG1 (immunoglobulin heavy constant gamma 1 (G1m marker))
- CD19 (CD19 molecule)
- TNFRSF13C (TNF receptor superfamily member 13C)
- BANK1 (B cell scaffold protein with ankyrin repeats 1)
- CYTH4 (cytohesin 4)
- HLA-DOA (major histocompatibility complex, class II, DO alpha)
- IGLC2 (immunoglobulin lambda constant 2)
- LILRA4 (leukocyte immunoglobulin like receptor A4)
- NAPSB (napsin B aspartic peptidase (pseudogene))
- LFNG (LFNG O-fucosylpeptide 3-beta-N-acetylglucosaminyltransferase)
- RUBCNL (rubicon like autophagy enhancer)
- BTK (Bruton tyrosine kinase)
- NUAK2 (NUAK family kinase 2)
